# regulation of viral entry into host cell

Organism: Homo sapiens
Source: Harmonizome dataset GO Biological Process Annotations
Set type: biological process
Association: gene-biological process associations from curated gene annotations
Measurement: association by literature curation

Any process that modulates the frequency, rate or extent of the viral entry into the host cell. (Gene Ontology, GO_0046596)

Genes (25):
APCS, FCN1, FCN3, GSN, HS3ST5, IFITM1, IFITM2, IFITM3, IFNA2, MID2, NECTIN2, PTX3, SNX3, TMPRSS2, TRIM10, TRIM11, TRIM21, TRIM25, TRIM26, TRIM31, TRIM38, TRIM5, TRIM56, TRIM62, TRIM8

Link: http://amigo.geneontology.org/amigo/term/GO:0046596
